GO term: complement component C5a receptor activity
Species: Rattus norvegicus
Database: Gene Ontology annotations
Description: Combining with the C5a product of the complement cascade and transmitting the signal from one side of the membrane to the other to initiate a change in cell activity.
Identifier: GO:0004878
Parent terms: is a opsonin receptor activity; is a complement receptor activity
Aspect: molecular function
Evidence codes: IBA biological aspect of ancestor; IDA direct assay; ISO sequence orthology; TAS traceable author statement

Genes annotated directly (3):
- C3ar1 (complement C3a receptor 1): enables, IBA
- C5ar1 (complement C5a receptor 1): enables, TAS PMID:11823527; IDA PMID:15292245; IDA PMID:9464523; IBA; 1 more
- C5ar2 (complement C5a receptor 2): enables, IBA
